Phenotype: Fingerpad telangiectases
Species: Homo sapiens
Database: Human Phenotype Ontology gene annotations
Description: Telangiectasia (small dilated blood vessels) located in the fingerpads at the tips of the fingers.
Identifier: HP:0006107
Synonyms: Finger pad telangiectases; Small dilated blood vessels in fingerpads
Parent terms: is a Telangiectasia of the skin

Genes with this phenotype in their diseases (2):
- ACVRL1 (activin A receptor like type 1): telangiectasia, hereditary hemorrhagic, type 2 (OMIM:600376)
- ENG (endoglin): telangiectasia, hereditary hemorrhagic, type 1 (OMIM:187300)
